# LEPRE1

Organism: Homo sapiens
Source: miEAA, NPInter mature

microRNAs (26):
hsa-miR-2117, hsa-miR-342-3p, hsa-miR-1231, hsa-miR-1233-3p, hsa-miR-214-3p, hsa-miR-675-3p, hsa-miR-367-3p, hsa-miR-3157-5p, hsa-miR-767-3p, hsa-miR-637, hsa-miR-520a-3p, hsa-miR-2278, hsa-miR-29c-3p, hsa-miR-1250-5p, hsa-miR-26b-3p, hsa-miR-943, hsa-miR-335-3p, hsa-miR-3130-3p, hsa-miR-588, hsa-miR-29b-2-5p, hsa-miR-411-3p, hsa-miR-29a-3p, hsa-miR-125a-3p, hsa-miR-1179, hsa-miR-2861,
hsa-miR-4284
